mitotic cell cycle phase transition (GO:0044772)
Danio rerio, FishEnrichr library GO Biological Process 2018

Set type: genes annotated to a Gene Ontology biological process

Genes (29):
cdk1, lats1, skp2, cdkn1bb, cdk2, cdkn1ba, mastl, usp37, ensaa, ppp2r2d, fbxl18, si:ch211-214j8, anapc1, meis1b, trim71, clasp2, cdc25d, cdc25b, chmp4ba, kdm8, ube2s, phf8, ccnd1, fbxl15, chmp7,
ccna2, lats2, chmp2a, spast
